microRNA set: Golt1a
Species: Mus musculus
Database: miEAA, miRTarBase mature

microRNAs (14):
- mmu-miR-3074-1-3p
- mmu-miR-669f-3p
- mmu-miR-466d-3p
- mmu-miR-466n-3p
- mmu-miR-875-5p
- mmu-miR-466a-3p
- mmu-miR-466f-3p
- mmu-miR-467g
- mmu-miR-669m-3p
- mmu-miR-466e-3p
- mmu-miR-511-3p
- mmu-miR-467f
- mmu-miR-466l-3p
- mmu-miR-297b-3p
